# vascular smooth muscle

Organism: Mus musculus
Source: TISSUES (Jensen lab), knowledge channel; confidence from 1 to 5
Aspect: BrendaTissueOBO

Genes annotated directly (1):
- Nox1 (NADPH oxidase 1): confidence 4, UniProtKB-RC

Identifier: BTO:0001431
Parent terms: is a smooth muscle; part of vascular system
